Gene list: Pericyte Kidney Mouse
Species: Mus musculus
Database: Enrichr library CellMarker 2024
Set type: marker genes of a cell type
Resource: http://bio-bigdata.hrbmu.edu.cn/CellMarker/

Genes (17):
- Angpt2 (angiopoietin 2)
- Cox4i2 (cytochrome c oxidase subunit 4I2)
- Coxfa4l2 (cytochrome c oxidase associated subunit FA4L2)
- Cspg4 (chondroitin sulfate proteoglycan 4)
- Higd1b (HIG1 domain family, member 1B)
- Mcam (melanoma cell adhesion molecule)
- Mfge8 (milk fat globule EGF and factor V/VIII domain containing)
- Mgp (matrix Gla protein)
- Notch3 (notch 3)
- Nt5e (5' nucleotidase, ecto)
- Pdgfra (platelet derived growth factor receptor, alpha polypeptide)
- Pdgfrb (platelet derived growth factor receptor, beta polypeptide)
- Rgs4 (regulator of G-protein signaling 4)
- Rgs5 (regulator of G-protein signaling 5)
- Stmn1 (stathmin 1)
- Tbx18 (T-box18)
- Tek (TEK receptor tyrosine kinase)
